# endohypothalamic tract

Organism: Danio rerio
Source: ZFIN single-gene phenotypes, by affected structure or process
Aspect: zebrafish anatomy

CNS white matter, axonal tract interconnecting catecholaminergic cell groups in the posterior tuberculum and hypothalamus.

Genes whose perturbation gives this phenotype (1):
- pla2g6 (phospholipase A2, group VI (cytosolic, calcium-independent)): (decreased amount) TL + MO1-pla2g6 + MO4-tp53 ZDB-PUB-180119-5

Identifier: ZFA:0005343
Parent terms: is a white matter
